Gene set: MP_ABNORMAL_INTESTINAL_MINERAL_ABSORPTION
Species: Mus musculus
Database: MSigDB 2026.2.Mm, Mammalian Phenotype Ontology
Description: any anomaly in the ability of the body to take up inorganic substances that have importance in body functions into the blood by absorption from the small intestine
Exact source: MP:0001670

Members (6):
- Phex (phosphate regulating endopeptidase homolog, X-linked)
- Tfrc (transferrin receptor)
- Vdr (vitamin D (1,25-dihydroxyvitamin D3) receptor)
- Krt8 (keratin 8)
- Slc30a7 (solute carrier family 30 (zinc transporter), member 7)
- Tmprss6 (transmembrane serine protease 6)
